# Tazarotene-Down Sars-Cov-2-S3-2

Organism: Homo sapiens
Source: Enrichr library Enrichr Users Contributed Lists 2020
Set type: gene lists contributed by users
Resource: https://maayanlab.cloud/Enrichr

Up-regulated or higher (41):
- ACLY (ATP citrate lyase)
- BPGM (bisphosphoglycerate mutase)
- CCL20 (C-C motif chemokine ligand 20)
- CXCL1 (C-X-C motif chemokine ligand 1)
- CXCL2 (C-X-C motif chemokine ligand 2)
- CXCL3 (C-X-C motif chemokine ligand 3)
- DHCR7 (7-dehydrocholesterol reductase)
- DTX3L (deltex E3 ubiquitin ligase 3L)
- DUSP4 (dual specificity phosphatase 4)
- EDN1 (endothelin 1)
- EPSTI1 (epithelial stromal interaction 1)
- HMGB3 (high mobility group box 3)
- HMGCS1 (3-hydroxy-3-methylglutaryl-CoA synthase 1)
- IFI35 (interferon induced protein 35)
- IFI44 (interferon induced protein 44)
- IFI44L (interferon induced protein 44 like)
- IFIT1 (interferon induced protein with tetratricopeptide repeats 1)
- IFIT1B (interferon induced protein with tetratricopeptide repeats 1B)
- IFIT3 (interferon induced protein with tetratricopeptide repeats 3)
- IRF7 (interferon regulatory factor 7)
- ISG15 (ISG15 ubiquitin like modifier)
- LIPG (lipase G, endothelial type)
- LTBP2 (latent transforming growth factor beta binding protein 2)
- MICA (MHC class I polypeptide-related sequence A)
- MICAL2 (microtubule associated monooxygenase, calponin and LIM domain containing 2)
- MICB (MHC class I polypeptide-related sequence B)
- MX1 (MX dynamin like GTPase 1)
- MX2 (MX dynamin like GTPase 2)
- OAS1 (2'-5'-oligoadenylate synthetase 1)
- OAS2 (2'-5'-oligoadenylate synthetase 2)
- OAS3 (2'-5'-oligoadenylate synthetase 3)
- PARP12 (poly(ADP-ribose) polymerase family member 12)
- PARP9 (poly(ADP-ribose) polymerase family member 9)
- PLAT (plasminogen activator, tissue type)
- POU2F2 (POU class 2 homeobox 2)
- SAMD9L (sterile alpha motif domain containing 9 like)
- STARD5 (StAR related lipid transfer domain containing 5)
- STAT1 (signal transducer and activator of transcription 1)
- TNF (tumor necrosis factor)
- TYMP (thymidine phosphorylase)
- XAF1 (XIAP associated factor 1)
